Organism: Mus musculus
Source: PathWhiz, Enrichment Map gene sets
Note: members projected from human orthologs

Genes (9):
- Sst (somatostatin)
- Cckbr (cholecystokinin B receptor)
- Chrm3 (cholinergic receptor, muscarinic 3, cardiac)
- Hrh2 (histamine receptor H2)
- Atp4b (ATPase, H+/K+ exchanging, beta polypeptide)
- Sstr4 (somatostatin receptor 4)
- Atp4a (ATPase, H+/K+ exchanging, gastric, alpha polypeptide)
- Ca1 (carbonic anhydrase 1)
- Gast (gastrin)

Pathway: Lansoprazole Action Pathway
Identifier: PW000317
